Phenotype: muscle cell of abdominal 5 dorsal oblique muscle 4
Species: Drosophila melanogaster
Database: FlyBase phenotype annotations (phenotypic class, or the anatomical structure affected)
Description: Any muscle cell (FBbt:00005074) that is part of some abdominal 5 dorsal oblique muscle 4 (FBbt:00058642).
Identifier: FBbt:00000832
Synonyms: A5 DO4 cell
Parent terms: is a muscle cell of A1-7 dorsal oblique muscle 4; is a abdominal 5 dorsal oblique muscle cell; part of abdominal 5 dorsal oblique muscle 4

Genes whose perturbation gives this phenotype (2):
- insc (inscuteable): insc<P8> PMID:7615665
- rho (rhomboid): rho<5> PMID:2110920
